# hypertrophic chondrocyte

Organism: Danio rerio
Source: Alliance of Genome Resources curated wild-type expression
Aspect: zebrafish anatomy

A terminally differentiated chondrocyte that differentiates in the late embryonic growth plate of bone.

Genes expressed here (2):
- col10a1a (collagen, type X, alpha 1a): (Larval:Day 4, RNA in situ) PMID:25617839
- pthlha (parathyroid hormone-like hormone a): (Larval:Day 6, RNA in situ) PMID:22761277

Identifier: ZFA:0009313
Synonyms: hypertrophic chondrocytes
Parent terms: is a chondrocyte
